Intellectual disability (part 6 of 6)
Homo sapiens, Human Phenotype Ontology gene annotations

The term intellectual disability or intellectual developmental disorder is used to describe significantly sub-average intellectual and adaptive functioning based on clinical assessment and as measured by individually administered, appropriately normed, standardized and validated tests of intellectual functioning and adaptive behavior, with onset during the developmental period from infancy through adolescence.

Identifier: HP:0001249
Synonyms: Mental deficiency; Mental retardation; Mental retardation, nonspecific; Mental-retardation; Nonprogressive intellectual disability; Nonprogressive mental retardation
Parent terms: is a Abnormality of mental function; is a Neurodevelopmental abnormality
Child terms with annotated genes: Mild intellectual disability (409); Profound intellectual disability (117); Moderate intellectual disability (213); Borderline intellectual disability (31); Severe intellectual disability (414)
Further genes annotated only to more specific terms: 374

Genes with this phenotype in their diseases, continued:
- BDNF: WAGR syndrome (ORPHA:893, frequent)
- TBCB: neurodevelopmental disorder with behavioral abnormalities and childhood-onset spastic paraplegia (OMIM:621382, 5/8)
- FBXO31: intellectual developmental disorder, autosomal recessive 45 (OMIM:615979, 5/5)
- SLC9A6: Christianson syndrome (OMIM:300243)
- YAP1: Uveal coloboma-cleft lip and palate-intellectual disability (ORPHA:1473, frequent); coloboma, ocular, with or without hearing impairment, cleft lip/palate, and/or impaired intellectual development (OMIM:120433, 6/6)
- TRIP12: Clark-Baraitser syndrome (OMIM:617752, 22/22)
- ASCL1: Haddad syndrome (ORPHA:99803, frequent)
- KCNH5: Non-specific early-onset epileptic encephalopathy (ORPHA:442835, frequent); developmental and epileptic encephalopathy 112 (OMIM:620537, 10/13)
- FLNA: Otopalatodigital syndrome type 2 (ORPHA:90652, frequent); Frontometaphyseal dysplasia (ORPHA:1826, occasional); frontometaphyseal dysplasia 1 (OMIM:305620, 10/30); 1 more
- KCTD7: progressive myoclonic epilepsy type 3 (OMIM:611726, 3/3); Progressive myoclonic epilepsy type 3 (ORPHA:263516, frequent)
- CEP104: autosomal recessive intellectual developmental disorder 77 (OMIM:619988, 5/5); Isolated Joubert syndrome (ORPHA:475, very frequent)
- KCNJ1: Bartter disease type 2 (OMIM:241200)
- IYD (iodotyrosine deiodinase): thyroid dyshormonogenesis 4 (OMIM:274800); Familial thyroid dyshormonogenesis (ORPHA:95716, occasional)
- IMPDH2 (inosine monophosphate dehydrogenase 2): Autosomal dominant dopa-responsive dystonia (ORPHA:98808)
- IRX5: craniofacial dysplasia - osteopenia syndrome (OMIM:611174, 2/2)
- GLRB: Hereditary hyperekplexia (ORPHA:3197, occasional); hyperekplexia 2 (OMIM:614619, 1/9)
- SURF1: mitochondrial complex IV deficiency, nuclear type 1 (OMIM:220110)
- LAGE3: Galloway-Mowat syndrome 2, X-linked (OMIM:301006, 3/3)
- CA2: Osteopetrosis with renal tubular acidosis (ORPHA:2785, occasional); autosomal recessive osteopetrosis 3 (OMIM:259730, 2/2)
- MLYCD: malonic aciduria (OMIM:248360, 5/6)
- SLITRK2 (SLIT and NTRK like family member 2): intellectual developmental disorder, X-linked 111 (OMIM:301107, 8/8)
- KCNC2: Non-specific early-onset epileptic encephalopathy (ORPHA:442835, frequent); developmental and epileptic encephalopathy 103 (OMIM:619913, 8/8)
- YWHAG: Non-specific early-onset epileptic encephalopathy (ORPHA:442835, frequent); developmental and epileptic encephalopathy, 56 (OMIM:617665, 4/4)
- HRAS: Costello syndrome (OMIM:218040); linear nevus sebaceous syndrome (OMIM:163200); Linear nevus sebaceus syndrome (ORPHA:2612, very frequent); 1 more
- DDHD2: Autosomal recessive spastic paraplegia type 54 (ORPHA:320380, very frequent); hereditary spastic paraplegia 54 (OMIM:615033)
- CDK19: Non-specific early-onset epileptic encephalopathy (ORPHA:442835, frequent); developmental and epileptic encephalopathy, 87 (OMIM:618916, 1/1)
- DALRD3: Non-specific early-onset epileptic encephalopathy (ORPHA:442835, frequent)
- DTYMK: neurodegeneration, childhood-onset, with progressive microcephaly (OMIM:619847, 1/1)
- WWOX: autosomal recessive spinocerebellar ataxia 12 (OMIM:614322, 6/6)
- DDC: Aromatic L-amino acid decarboxylase deficiency (ORPHA:35708, frequent)
- LIMK1: Williams syndrome (ORPHA:904, very frequent)
- SYT1: Infantile hypotonia-oculomotor anomalies-hyperkinetic movements-developmental delay syndrome (ORPHA:522077, frequent)
- CUL4B: intellectual developmental disorder, X-linked, syndromic, Cabezas type (OMIM:300354, 18/18)
- LUZP1: 1p36 deletion syndrome (ORPHA:1606, very frequent)
- IVD (isovaleryl-CoA dehydrogenase): Isovaleric acidemia (ORPHA:33, frequent)
- GUCY2D: Leber congenital amaurosis 1 (OMIM:204000); Leber congenital amaurosis (ORPHA:65, occasional)
- ENTPD1: hereditary spastic paraplegia 64 (OMIM:615683)
- SLC38A3: Non-specific early-onset epileptic encephalopathy (ORPHA:442835, frequent); developmental and epileptic encephalopathy 102 (OMIM:619881, 10/10)
- VAMP2: neurodevelopmental disorder with hypotonia and autistic features with or without hyperkinetic movements (OMIM:618760, 5/5)
- SIK1: Early infantile developmental and epileptic encephalopathy (ORPHA:1934, very frequent)
- TRIT1: combined oxidative phosphorylation deficiency 35 (OMIM:617873)
- PCYT2: spastic paraplegia 82, autosomal recessive (OMIM:618770, 5/5)
- GTF3C3: neurodevelopmental disorder with dysmorphic facies, brain anomalies, and seizures (OMIM:621201, 1/1)
- SIL1: Marinesco-Sjogren syndrome (OMIM:248800); Marinesco-Sjögren syndrome (ORPHA:559, very frequent)
- SPEN: 1p36 deletion syndrome (ORPHA:1606, very frequent); Radio-Tartaglia syndrome (OMIM:619312, 33/33)
- PDHX: pyruvate dehydrogenase E3-binding protein deficiency (OMIM:245349)
- DKC1: Hoyeraal-Hreidarsson syndrome (ORPHA:3322, very frequent); dyskeratosis congenita, X-linked (OMIM:305000)
- SMARCD1: Coffin-Siris syndrome 11 (OMIM:618779, 4/4)
- SYP: intellectual developmental disorder, X-linked 96 (OMIM:300802, 3/3)
- MCM3AP: peripheral neuropathy, autosomal recessive, with or without impaired intellectual development (OMIM:618124, 7/9)
- COX7B: linear skin defects with multiple congenital anomalies 2 (OMIM:300887, 2/4); Microphthalmia with linear skin defects syndrome (ORPHA:2556, occasional); linear skin defects with multiple congenital anomalies 1 (OMIM:309801, 2/9)
- TWNK: mitochondrial DNA depletion syndrome 7 (hepatocerebral type) (OMIM:271245)
- BUD23 (BUD23 rRNA methyltransferase and ribosome maturation factor): Williams syndrome (ORPHA:904, very frequent)
- RET: Haddad syndrome (ORPHA:99803, frequent)
- AKT1: Proteus syndrome (ORPHA:744, occasional)
- VIPAS39: Arthrogryposis-renal dysfunction-cholestasis syndrome (ORPHA:2697, frequent)
- CTDP1: congenital cataracts-facial dysmorphism-neuropathy syndrome (OMIM:604168)
- TOPORS: Orofaciodigital syndrome type 6 (ORPHA:2754, frequent)
- SCLT1: Bardet-Biedl syndrome (ORPHA:110, occasional)
- PWRN1: Prader-Willi syndrome (OMIM:176270, 12/12)
- NPAP1: Prader-Willi syndrome (OMIM:176270, 12/12)
- CIC: intellectual developmental disorder, autosomal dominant 45 (OMIM:617600)
- SYNE2: Autosomal dominant Emery-Dreifuss muscular dystrophy (ORPHA:98853)
- KDM5A: El Hayek-Chahrour neurodevelopmental disorder (OMIM:620820, 9/9)
- KCNJ6: Keppen-Lubinsky syndrome (ORPHA:435628, very frequent)
- HERC1: macrocephaly, dysmorphic facies, and psychomotor retardation (OMIM:617011, 2/2)
- CTNNB1: Craniopharyngioma (ORPHA:54595, very rare); Intellectual disability-eye abnormalities-microcephaly-peripheral spasticity syndrome (ORPHA:404473, very frequent); Osteopathia striata-cranial sclerosis syndrome (ORPHA:2780, occasional); 1 more
- GABRG2: Non-specific early-onset epileptic encephalopathy (ORPHA:442835, frequent); Childhood absence epilepsy (ORPHA:64280, occasional)
- TAF6: Alazami-Yuan syndrome (OMIM:617126, 4/4)
- ATP1A3: developmental and epileptic encephalopathy 99 (OMIM:619606); Non-specific early-onset epileptic encephalopathy (ORPHA:442835, frequent); Alternating hemiplegia of childhood (ORPHA:2131, frequent); 1 more
- HIVEP2: intellectual developmental disorder, autosomal dominant 43 (OMIM:616977, 5/5)
- IFT27: Bardet-Biedl syndrome 19 (OMIM:615996); Bardet-Biedl syndrome (ORPHA:110, occasional)
- SLC35C1: leukocyte adhesion deficiency type II (OMIM:266265)
- BRAT1: neurodevelopmental disorder with cerebellar atrophy and with or without seizures (OMIM:618056)
- VPS37D (VPS37D subunit of ESCRT-I): Williams syndrome (ORPHA:904, very frequent)
- NOP10: dyskeratosis congenita, autosomal recessive 1 (OMIM:224230)
- APC2: intellectual developmental disorder, autosomal recessive 74 (OMIM:617169, 3/3)
- RDH12: Leber congenital amaurosis (ORPHA:65, occasional)
- DIAPH1: Moyamoya disease (ORPHA:2573, frequent)
- CRADD (CARD and death domain containing adaptor protein): intellectual developmental disorder, autosomal recessive 34, with variant lissencephaly (OMIM:614499, 13/13)
- TNPO2: intellectual developmental disorder with hypotonia, impaired speech, and dysmorphic facies (OMIM:619556, 9/9)
- DNMT3B: immunodeficiency-centromeric instability-facial anomalies syndrome 1 (OMIM:242860); ICF syndrome (ORPHA:2268, frequent)
- GK: inborn glycerol kinase deficiency (OMIM:307030, 2/4)
- SNAP29: CEDNIK syndrome (ORPHA:66631, very frequent); CEDNIK syndrome (OMIM:609528)
- MAP1B: periventricular nodular heterotopia 9 (OMIM:618918, 12/16)
- OPHN1 (oligophrenin 1): X-linked intellectual disability-cerebellar hypoplasia syndrome (ORPHA:137831, very frequent); intellectual developmental disorder, X-linked, syndromic, Billuart type (OMIM:300486, 9/9)
- ZSWIM6: acromelic frontonasal dysostosis (OMIM:603671); Acromelic frontonasal dysplasia (ORPHA:1827, very frequent); neurodevelopmental disorder with movement abnormalities, abnormal gait, and autistic features (OMIM:617865, 7/7)
- CDH15 (cadherin 15): intellectual developmental disorder, autosomal dominant 3 (OMIM:612580, 5/5)
- SF3B4: Nager acrofacial dysostosis (OMIM:154400, 1/8)
- ADNP: ADNP-related multiple congenital anomalies - intellectual disability - autism spectrum disorder (OMIM:615873, 10/10)
- ZBTB24: immunodeficiency-centromeric instability-facial anomalies syndrome 2 (OMIM:614069, 7/7); ICF syndrome (ORPHA:2268, frequent)
- TBX6: Autosomal recessive spondylocostal dysostosis (ORPHA:2311, occasional)
- MAP2K1: cardiofaciocutaneous syndrome 3 (OMIM:615279); cardiofaciocutaneous syndrome 1 (OMIM:115150, 17/18); Cardiofaciocutaneous syndrome (ORPHA:1340, very frequent); 1 more
- DCAF17: Woodhouse-Sakati syndrome (OMIM:241080, 5/7)
- PEX12: peroxisome biogenesis disorder type 3B (OMIM:266510, 1/1)
- KRT81: Monilethrix (ORPHA:573, occasional)
- MADD: neurodevelopmental disorder with dysmorphic facies, impaired speech, and hypotonia (OMIM:619005)
- TAOK1: developmental delay with or without intellectual impairment or behavioral abnormalities (OMIM:619575, 18/28)
- GABRA1: Juvenile myoclonic epilepsy (ORPHA:307); Childhood absence epilepsy (ORPHA:64280, occasional); developmental and epileptic encephalopathy, 19 (OMIM:615744, 3/3)
- PLPBP: epilepsy, early-onset, vitamin B6-dependent (OMIM:617290); Pyridoxine-dependent-developmental and epileptic encephalopathy (ORPHA:3006, occasional)
- STXBP1: STXBP1-related developmental and epileptic encephalopathy (ORPHA:599373, frequent)
- NAA20: intellectual developmental disorder, autosomal recessive 73 (OMIM:619717, 3/3)
- SLC13A5: Non-specific early-onset epileptic encephalopathy (ORPHA:442835, frequent)
- PCNT (pericentrin): Seckel syndrome (ORPHA:808, very frequent); microcephalic osteodysplastic primordial dwarfism type II (OMIM:210720); Microcephalic osteodysplastic primordial dwarfism type II (ORPHA:2637, occasional)
- CHD1: Intellectual disability-autism-speech apraxia-craniofacial dysmorphism syndrome (ORPHA:529965, frequent); Pilarowski-Bjornsson syndrome (OMIM:617682, 2/3)
- ORC4: Ear-patella-short stature syndrome (ORPHA:2554, occasional)
- TMEM231: Joubert syndrome with oculorenal defect (ORPHA:2318, very frequent); Orofaciodigital syndrome type 6 (ORPHA:2754, frequent)
- MYMX: Carey-Fineman-Ziter syndrome (ORPHA:1358, frequent)
- WASHC4: intellectual developmental disorder, autosomal recessive 43 (OMIM:615817, 7/7)
- LINS1: intellectual developmental disorder, autosomal recessive 27 (OMIM:614340, 4/4)
- SYT14 (synaptotagmin 14): Autosomal recessive cerebellar ataxia-psychomotor delay syndrome (ORPHA:284271, very frequent)
- SZT2: Non-specific early-onset epileptic encephalopathy (ORPHA:442835, frequent)
- IQSEC2: intellectual developmental disorder, X-linked 1 (OMIM:309530, 1/1); Microduplication Xp11.22p11.23 syndrome (ORPHA:217377, very frequent)
- CCDC78: congenital myopathy with internal nuclei and atypical cores (OMIM:614807, 1/5)
- SH2B1: Distal 16p11.2 microdeletion syndrome (ORPHA:261222, frequent); Proximal 16p11.2 microdeletion syndrome (ORPHA:261197, frequent)
- KANSL1: Koolen-de Vries syndrome (OMIM:610443)
- KCNAB2: 1p36 deletion syndrome (ORPHA:1606, very frequent)
- EIF4A2: neurodevelopmental disorder with hypotonia and speech delay, with or without seizures (OMIM:620455, 2/2)
- CRX: Leber congenital amaurosis (ORPHA:65, occasional)
- CHD4: Sifrim-Hitz-Weiss syndrome (OMIM:617159, 5/5)
- TDP1: Spinocerebellar ataxia with axonal neuropathy type 1 (ORPHA:94124)
- ZDHHC9: Lujan-Fryns syndrome (ORPHA:776, very frequent); intellectual developmental disorder, X-linked, syndromic, Raymond type (OMIM:300799, obligate)
- TFE3: intellectual developmental disorder, X-linked, syndromic, with pigmentary mosaicism and coarse facies (OMIM:301066, 2/2)
- TAF1: intellectual developmental disorder, X-linked, syndromic 33 (OMIM:300966, 10/11); X-linked intellectual disability-global development delay-facial dysmorphism-sacral caudal remnant syndrome (ORPHA:480907, very frequent)
- GTF2IRD1: Williams syndrome (ORPHA:904, very frequent)
- DST: congenital myopathy 29 (OMIM:621510, 1/6)
- NDST1: intellectual developmental disorder, autosomal recessive 46 (OMIM:616116, 8/8)
- GABRD: Juvenile myoclonic epilepsy (ORPHA:307); 1p36 deletion syndrome (ORPHA:1606, very frequent)
- VPS11: VPS11-related autosomal recessive hypomyelinating leukodystrophy (ORPHA:466934, very frequent); leukodystrophy, hypomyelinating, 12 (OMIM:616683)
- RAB39B: Early-onset parkinsonism-intellectual disability syndrome (ORPHA:2379, very frequent); intellectual developmental disorder, X-linked 72 (OMIM:300271, 9/9)
- TBCD: early-onset progressive diffuse brain atrophy-microcephaly-muscle weakness-optic atrophy syndrome (OMIM:617193, 7/7)
- GABRB2: developmental and epileptic encephalopathy 92 (OMIM:617829); Non-specific early-onset epileptic encephalopathy (ORPHA:442835, frequent)
- TRIP13: Mosaic variegated aneuploidy syndrome (ORPHA:1052, frequent)
- PRPS1: Severe phosphoribosylpyrophosphate synthetase superactivity (ORPHA:411543, frequent); Mild phosphoribosylpyrophosphate synthetase superactivity (ORPHA:411536); Arts syndrome (OMIM:301835); 1 more
- ATAD3A: Ocular anomalies-axonal neuropathy-developmental delay syndrome (ORPHA:496790, very frequent); Harel-Yoon syndrome (OMIM:617183, 6/7)
- COLEC11: 3MC syndrome 2 (OMIM:265050, 7/10); 3MC syndrome (ORPHA:293843, frequent)
- MMP2: Multicentric osteolysis-nodulosis-arthropathy spectrum (ORPHA:371428, occasional)
- HNMT: intellectual developmental disorder, autosomal recessive 51 (OMIM:616739)
- FBXO28: Non-specific early-onset epileptic encephalopathy (ORPHA:442835, frequent); developmental and epileptic encephalopathy 100 (OMIM:619777, 9/9)
- HSD17B10: HSD10 disease, atypical type (ORPHA:85295, very frequent); HSD10 mitochondrial disease (OMIM:300438, 5/5)
- CACNA1I: neurodevelopmental disorder with speech impairment and with or without seizures (OMIM:620114, 5/6)
- PALB2: Fanconi anemia (ORPHA:84, frequent)
- POR: Antley-Bixler syndrome without genital anomalies or disordered steroidogenesis (OMIM:207410)
- COL3A1: Acrogeria (ORPHA:2500, frequent)
- BRAF: Craniopharyngioma (ORPHA:54595, very rare); Noonan syndrome (ORPHA:648, occasional); LEOPARD syndrome 3 (OMIM:613707, 1/1); 4 more
- MAP3K7 (mitogen-activated protein kinase kinase kinase 7): Frontometaphyseal dysplasia (ORPHA:1826, occasional)
- HPDL: neurodevelopmental disorder with progressive spasticity and brain white matter abnormalities (OMIM:619026, 12/12)
- FANCB: Fanconi anemia (ORPHA:84, frequent); Fanconi anemia complementation group B (OMIM:300514, 1/4); VACTERL with hydrocephalus (ORPHA:3412, very frequent)
- BMPR1A: Juvenile polyposis of infancy (ORPHA:79076, frequent)
- MICOS13: 3-methylglutaconic aciduria type 3 (ORPHA:67047, frequent)
- FANCF: Fanconi anemia (ORPHA:84, frequent)
- PRKAR1A: Acrodysostosis 1 with or without hormone resistance (OMIM:101800); Acrodysostosis (ORPHA:950, very frequent)
- MEG3: Temple syndrome due to paternal 14q32.2 hypomethylation (ORPHA:254531, occasional); Temple syndrome due to paternal 14q32.2 microdeletion (ORPHA:254525, occasional); Temple syndrome due to maternal uniparental disomy of chromosome 14 (ORPHA:96184, frequent)
- SLC25A15: ornithine translocase deficiency (OMIM:238970, frequent); Hyperornithinemia-hyperammonemia-homocitrullinuria syndrome (ORPHA:415, frequent)
- LSM7: leukodystrophy and cerebellar atrophy (OMIM:621191, 1/1)
- CRB1: Leber congenital amaurosis (ORPHA:65, occasional)
- ROBO1: Pituitary stalk interruption syndrome (ORPHA:95496, occasional); neurooculorenal syndrome (OMIM:620305, 4/5)
- SOST: Craniodiaphyseal dysplasia (ORPHA:1513, very frequent)
- METTL27: Williams syndrome (ORPHA:904, very frequent)
- HPD: Tyrosinemia type 3 (ORPHA:69723, frequent)
- SMARCE1: Coffin-Siris syndrome 5 (OMIM:616938)
- RBPJ: Adams-Oliver syndrome (ORPHA:974, occasional)
- STAG1: STAG1-related intellectual disability-facial dysmorphism-gastroesophageal reflux syndrome (ORPHA:502434, very frequent); intellectual developmental disorder, autosomal dominant 47 (OMIM:617635, 17/17)
- MLC1: Megalencephalic leukoencephalopathy with subcortical cysts (ORPHA:2478, occasional)
- PRR12: neuroocular syndrome 1 (OMIM:619539, 3/3)
- RALA (RAS like proto-oncogene A): Hiatt-Neu-Cooper neurodevelopmental syndrome (OMIM:619311, 8/8)
- GNB2: neurodevelopmental disorder with hypotonia and dysmorphic facies (OMIM:619503, 12/23)
- CUX2 (cut like homeobox 2): Lennox-Gastaut syndrome (ORPHA:2382, very frequent); developmental and epileptic encephalopathy, 67 (OMIM:618141, 8/8)
- ALDH7A1: pyridoxine-dependent epilepsy caused by ALDH7A1 mutant (OMIM:266100); Pyridoxine-dependent-developmental and epileptic encephalopathy (ORPHA:3006, occasional)
- FEM1B: neurodevelopmental disorder with behavioral, ear, and skeletal abnormalities (OMIM:621263, 2/2)
- CDK4: primary autosomal recessive microcephaly 31 (OMIM:621507, 4/5)
- H4C9: Tessadori-Van Haaften neurodevelopmental syndrome 4 (OMIM:619951, 1/2)
- ERCC3: Xeroderma pigmentosum-Cockayne syndrome complex (ORPHA:220295, very frequent); xeroderma pigmentosum group B (OMIM:610651); Xeroderma pigmentosum (ORPHA:910, very frequent)
- SCN1A: Lennox-Gastaut syndrome (ORPHA:2382, very frequent); Non-specific early-onset epileptic encephalopathy (ORPHA:442835, frequent); Epilepsy with myoclonic-atonic seizures (ORPHA:1942, frequent); 1 more
- WDR81: cerebellar ataxia, impaired intellectual development, and dysequilibrium syndrome 2 (OMIM:610185); Dysequilibrium syndrome (ORPHA:1766, very frequent)
- TKT: transketolase deficiency (OMIM:617044, 3/5)
- WARS1: neurodevelopmental disorder with microcephaly and speech delay, with or without brain abnormalities (OMIM:620317, 4/4)
- B3GLCT: Peters plus syndrome (ORPHA:709, very frequent); Peters plus syndrome (OMIM:261540)
- XRCC2: Fanconi anemia (ORPHA:84, frequent)
- HESX1: Septo-optic dysplasia spectrum (ORPHA:3157, occasional); Pituitary stalk interruption syndrome (ORPHA:95496, occasional)
- BBS4: Bardet-Biedl syndrome 4 (OMIM:615982, 1/3); Bardet-Biedl syndrome (ORPHA:110, occasional)
- DNAJC21: Shwachman-Diamond syndrome (ORPHA:811, occasional)

Genes in whose patients this phenotype was looked for and not seen (128):
- ADAMTS15 (ADAM metallopeptidase with thrombospondin type 1 motif 15): arthrogryposis, distal, type 12 (OMIM:620545, 0/5)
- AFG2B : hearing loss, autosomal recessive 119 (OMIM:619615, 0/22)
- AGPAT2 (1-acylglycerol-3-phosphate O-acyltransferase 2): congenital generalized lipodystrophy type 1 (OMIM:608594, 0/6)
- AIFM1 : X-linked hereditary sensory and autonomic neuropathy with hearing loss (OMIM:300614, 0/16)
- AMPD2 : hereditary spastic paraplegia 63 (OMIM:615686, 0/2)
- ANTXR2 (ANTXR cell adhesion molecule 2): hyaline fibromatosis syndrome (OMIM:228600, 0/30)
- ARL6IP1 (ARL6 interacting reticulophagy regulator 1): hereditary spastic paraplegia 61 (OMIM:615685, 0/2)
- ARSB (arylsulfatase B): mucopolysaccharidosis type 6 (OMIM:253200, 0/28)
- ATP1A2 : migraine, familial hemiplegic, 2 (OMIM:602481, 0/8)
- ATP6V1B2 : autosomal dominant deafness - onychodystrophy syndrome (OMIM:124480, 0/3)
- BGN (biglycan): X-linked spondyloepimetaphyseal dysplasia (OMIM:300106, 0/8)
- BMP1 (bone morphogenetic protein 1): osteogenesis imperfecta type 13 (OMIM:614856, 0/2)
- BMP2 (bone morphogenetic protein 2): short stature, facial dysmorphism, and skeletal anomalies with or without cardiac anomalies 1 (OMIM:617877, 0/11)
- CACNA1C : long QT syndrome 8 (OMIM:618447, 0/8)
- CACNB4 : epilepsy, idiopathic generalized, susceptibility to, 9 (OMIM:607682, 0/11)
- CDT1 : Meier-Gorlin syndrome 4 (OMIM:613804, 0/7)
- CHRNG (cholinergic receptor nicotinic gamma subunit): autosomal recessive multiple pterygium syndrome (OMIM:265000, 0/3)
- CHST3 (carbohydrate sulfotransferase 3): spondyloepiphyseal dysplasia with congenital joint dislocations (OMIM:143095, 0/9)
- CNBP (CCHC-type zinc finger nucleic acid binding protein): myotonic dystrophy type 2 (OMIM:602668, 0/1)
- COL2A1 : spondyloepimetaphyseal dysplasia, Strudwick type (OMIM:184250, 0/2)
- COL4A1 : autosomal dominant familial hematuria-retinal arteriolar tortuosity-contractures syndrome (OMIM:611773, 0/14)
- COL6A1 (collagen type VI alpha 1 chain): Bethlem myopathy 1A (OMIM:158810, 0/1); Ullrich congenital muscular dystrophy 1A (OMIM:254090, 0/12)
- COL6A2 (collagen type VI alpha 2 chain): Ullrich congenital muscular dystrophy 1B (OMIM:620727, 0/2)
- COMP (cartilage oligomeric matrix protein): pseudoachondroplasia (OMIM:177170, 0/6)
- CRTAP (cartilage associated protein): osteogenesis imperfecta type 7 (OMIM:610682, 0/8)
- CRYM (crystallin mu): autosomal dominant nonsyndromic hearing loss 40 (OMIM:616357, 0/3)
- CTNS (cystinosin, lysosomal cystine transporter): nephropathic cystinosis (OMIM:219800, 0/17)
- CUL7 (cullin 7): 3M syndrome 1 (OMIM:273750, 0/4)
- DAP3 : Perrault syndrome 7 (OMIM:621101, 0/1)
- DARS2 : Charcot-Marie-tooth disease axonal type 2LL (OMIM:621485, 0/4)
- DSE (dermatan sulfate epimerase): Ehlers-Danlos syndrome, musculocontractural type 2 (OMIM:615539, 0/1)
- DYM : Smith-McCort dysplasia 1 (OMIM:607326, 0/1)
- EFHC1 : juvenile myoclonic epilepsy (OMIM:254770, 0/13)
- EFNB1 : craniofrontonasal syndrome (OMIM:304110, 0/5)
- ELOVL1 (ELOVL fatty acid elongase 1): ichthyotic keratoderma, spasticity, hypomyelination, and dysmorphic facial features (OMIM:618527, 0/2)
- EMILIN1 : arterial tortuosity-bone fragility syndrome (OMIM:620908, 0/4)
- ERCC3 : trichothiodystrophy 2, photosensitive (OMIM:616390, 0/2)
- ERI1 : spondyloepimetaphyseal dysplasia, Guo-Campeau type (OMIM:620663, 0/2)
- ERLIN2 : spastic paraplegia 18a, autosomal dominant (OMIM:620512, 0/5)
- FAM111A (FAM111 trypsin like peptidase A): autosomal dominant Kenny-Caffey syndrome (OMIM:127000, 0/5)
- FGD1 : Aarskog-Scott syndrome, X-linked (OMIM:305400, 0/2)
- FGFR1 : Trigonocephaly 1 (OMIM:190440, 0/1)
- FGFR2 : Crouzon syndrome (OMIM:123500, 0/8)
- FHL1 : Uruguay faciocardiomusculoskeletal syndrome (OMIM:300280, 0/3)
- GALNS (galactosamine (N-acetyl)-6-sulfatase): mucopolysaccharidosis type 4A (OMIM:253000, 0/1)
- GDF5 (growth differentiation factor 5): acromesomelic dysplasia 2A (OMIM:200700, 0/1)
- GINS3 : Meier-Gorlin syndrome 9 (OMIM:621512, 0/5)
- GJA1 : craniometaphyseal dysplasia, autosomal recessive (OMIM:218400, 0/5)
- GLB1 : mucopolysaccharidosis type 4B (OMIM:253010, 0/9)
- GLI3 : polydactyly, postaxial, type A1 (OMIM:174200, 0/10)
- GNPNAT1 (glucosamine-phosphate N-acetyltransferase 1): rhizomelic dysplasia, Ain-Naz type (OMIM:619598, 0/6)
- GNPTAB (N-acetylglucosamine-1-phosphate transferase subunits alpha and beta): mucolipidosis type III, alpha/beta (OMIM:252600, 0/1)
- GNPTG : GNPTG-mucolipidosis (OMIM:252605, 0/3)
- GPRASP2 (G protein-coupled receptor associated sorting protein 2): X-linked external auditory canal atresia-dilated internal auditory canal-facial dysmorphism syndrome (OMIM:301018, 0/4)
- GSC (goosecoid homeobox): short stature-auditory canal atresia-mandibular hypoplasia-skeletal anomalies syndrome (OMIM:602471, 0/4)
- GZF1 (GDNF inducible zinc finger protein 1): joint laxity, short stature, and myopia (OMIM:617662, 0/5)
- HAL (histidine ammonia-lyase): histidinemia (OMIM:235800, 0/104)
- IDUA : Scheie syndrome (OMIM:607016, 0/3)
- IFT122 (intraflagellar transport 122): cranioectodermal dysplasia 1 (OMIM:218330, 0/11)
- IHH (Indian hedgehog signaling molecule): acrocapitofemoral dysplasia (OMIM:607778, 0/4)
- ITPR1 : spinocerebellar ataxia type 15/16 (OMIM:606658, 0/5)
- KCNQ3 : seizures, benign familial neonatal, 2 (OMIM:121201, 0/7)
- KIF1A : hereditary spastic paraplegia 30B (OMIM:620607, 0/3)
- KRT85 (keratin 85): ectodermal dysplasia 4, hair/nail type (OMIM:602032, 0/8)
- LEPR (leptin receptor): obesity due to leptin receptor gene deficiency (OMIM:614963, 0/3)
- LIFR (LIF receptor subunit alpha): Stüve-Wiedemann syndrome 1 (OMIM:601559, 0/6)
- LIG1 (DNA ligase 1): immunodeficiency 96 (OMIM:619774, 0/5)
- LRP1 (LDL receptor related protein 1): keratosis pilaris atrophicans (OMIM:604093, 0/4)
- MASP1 : 3MC syndrome 1 (OMIM:257920, 0/6)
- MEGF10 (multiple EGF like domains 10): congenital myopathy 10B (OMIM:620249, 0/2)
- MIR140 (microRNA 140): spondyloepiphyseal dysplasia, nishimura type (OMIM:618618, 0/3)
- MPV17 : mitochondrial DNA depletion syndrome 6 (hepatocerebral type) (OMIM:256810, 0/1)
- MSX2 : craniosynostosis 2 (OMIM:604757, 0/8)
- MYMK : Carey-Fineman-Ziter syndrome 1 (OMIM:254940, 0/8)
- NOTCH2 (notch receptor 2): acroosteolysis dominant type (OMIM:102500, 0/9)
- NPR2 (natriuretic peptide receptor 2): acromesomelic dysplasia 1, Maroteaux type (OMIM:602875, 0/9)
- OTX2 : syndromic microphthalmia type 5 (OMIM:610125, 0/2)
- PANK2 (pantothenate kinase 2): pantothenate kinase-associated neurodegeneration (OMIM:234200, 0/1)
- PDGFRB : ocular pterygium-digital keloid dysplasia syndrome (OMIM:621091, 0/3)
- PEX1 : Heimler syndrome 1 (OMIM:234580, 0/14)
- PIEZO2 : arthrogryposis- oculomotor limitation-electroretinal anomalies syndrome (OMIM:108145, 0/3)
- PKHD1L1 (PKHD1 like 1): autosomal recessive nonsyndromic hearing loss 124 (OMIM:620794, 0/1)
- POLR1A : acrofacial dysostosis Cincinnati type (OMIM:616462, 0/1)
- POLR1B (RNA polymerase I subunit B): Treacher Collins syndrome 4 (OMIM:618939, 0/6)
- PTH1R (parathyroid hormone 1 receptor): Eiken syndrome (OMIM:600002, 0/1)
- PTPN11 : metachondromatosis (OMIM:156250, 0/12)
- RAB33B (RAB33B, member RAS oncogene family): Smith-McCort dysplasia 2 (OMIM:615222, 0/4)
- RAB3A : Spinocerebellar ataxia 52 (OMIM:621535, 0/1)
- RHOA (ras homolog family member A): ectodermal dysplasia with facial dysmorphism and acral, ocular, and brain anomalies (OMIM:618727, 0/7)
- RPGRIP1 : Leber congenital amaurosis 6 (OMIM:613826, 0/1)
- RPS6KC1 : neurodevelopmental disorder with spasticity, thin corpus callosum, and decreased brain white matter (OMIM:621460, 0/1)
- RRM1 (ribonucleotide reductase catalytic subunit M1): progressive external ophthalmoplegia with mitochondrial dna deletions, autosomal recessive 6 (OMIM:620647, 0/5)
- RTN2 (reticulon 2): neuronopathy, distal hereditary motor, autosomal recessive 11, with spasticity (OMIM:620854, 0/13)
- SBF1 (SET binding factor 1): Charcot-Marie-Tooth disease type 4B3 (OMIM:615284, 0/3)
- SCARF2 (scavenger receptor class F member 2): van den Ende-Gupta syndrome (OMIM:600920, 0/4)
- SCN4A : paramyotonia congenita of Von Eulenburg (OMIM:168300, 0/3)
- SCN8A : myoclonus, familial, 2 (OMIM:618364, 0/2)
- SCN9A (sodium voltage-gated channel alpha subunit 9): channelopathy-associated congenital insensitivity to pain, autosomal recessive (OMIM:243000, 0/9)
- SCNM1 (sodium channel modifier 1): orofaciodigital syndrome 19 (OMIM:620107, 0/3)
- SCO2 : myopia 6 (OMIM:608908, 0/6)
- SELENON (selenoprotein N): rigid spine muscular dystrophy 1 (OMIM:602771, 0/17)
- SHOX (SHOX homeobox): Langer mesomelic dysplasia (OMIM:249700, 0/1)
- SHQ1 (SHQ1, H/ACA ribonucleoprotein assembly factor): dystonia 35, childhood-onset (OMIM:619921, 0/2)
- SLC12A6 : Charcot-Marie-Tooth disease, axonal, IIa 2II (OMIM:620068, 0/3)
- SLC26A2 (solute carrier family 26 member 2): diastrophic dysplasia (OMIM:222600, 0/12)
- SLC5A6 (solute carrier family 5 member 6): peripheral motor neuropathy, childhood-onset, biotin-responsive (OMIM:619903, 0/5)
- SMARCAL1 (SNF2 related chromatin remodeling annealing helicase 1): Schimke immuno-osseous dysplasia (OMIM:242900, 0/3)
- SNF8 : developmental and epileptic encephalopathy 115 (OMIM:620783, 0/4)
- SOS1 : fibromatosis, gingival, 1 (OMIM:135300, 0/38)
- SPIN4 (spindlin family member 4): Lui-Jee-Baron syndrome (OMIM:301114, 0/1)
- SPTSSA : spastic paraplegia 90B, autosomal recessive (OMIM:620417, 0/1)
- STX4 (syntaxin 4): hearing loss, autosomal recessive 123 (OMIM:620745, 0/8)
- TBXAS1 (thromboxane A synthase 1): ghosal hematodiaphyseal dysplasia (OMIM:231095, 0/5)
- TDO2 : familial hypertryptophanemia (OMIM:600627, 0/1)
- TDP1 : spinocerebellar ataxia, autosomal recessive, with axonal neuropathy 1 (OMIM:607250, 0/3)
- TNFSF11 (TNF superfamily member 11): autosomal recessive osteopetrosis 2 (OMIM:259710, 0/6)
- TNNT1 : nemaline myopathy 5 (OMIM:605355, 0/6)
- TOP2B : B-cell immunodeficiency, distal limb anomalies, and urogenital malformations (OMIM:609296, 0/1)
- TP63 : ankyloblepharon-ectodermal defects-cleft lip/palate syndrome (OMIM:106260, 0/3)
- TPM2 (tropomyosin 2): arthrogryposis, distal, type 1A (OMIM:108120, 0/15)
- TRPS1 : trichorhinophalangeal syndrome type I (OMIM:190350, 0/3); trichorhinophalangeal syndrome, type III (OMIM:190351, 0/2)
- TRPV4 (transient receptor potential cation channel subfamily V member 4): autosomal dominant brachyolmia (OMIM:113500, 0/10); parastremmatic dwarfism (OMIM:168400, 0/3); spondyloepiphyseal dysplasia Maroteaux type (OMIM:184095, 0/2)
- TWIST1 : TWIST1-related craniosynostosis (OMIM:123100, 0/2)
- UCHL1 (ubiquitin C-terminal hydrolase L1): early-onset progressive neurodegeneration-blindness-ataxia-spasticity syndrome (OMIM:615491, 0/3)
- VMA21 (vacuolar ATPase assembly factor VMA21): X-linked myopathy with excessive autophagy (OMIM:310440, 0/45)
- VSX2 (visual system homeobox 2): isolated microphthalmia 2 (OMIM:610093, 0/6)
- WDR35 (WD repeat domain 35): cranioectodermal dysplasia 2 (OMIM:613610, 0/2)
- YEATS2 : epilepsy, familial adult myoclonic, 4 (OMIM:615127, 0/13)
